Organism: Schizosaccharomyces pombe
Source: PomBase single-locus phenotype annotations

Genes whose perturbation gives this phenotype (3):
- fet4 (iron/zinc ion transporter): fet4delta (deletion, Substance quantification) PMID:18203864
- zip3 (ZIP zinc transporter 1): zip3delta (deletion, Substance quantification) PMID:18637840
- zip2 (zinc transporter): zip2delta (deletion, Substance quantification) PMID:18637840

Phenotype: normal cellular zinc level
A cell phenotype observed in the vegetative growth phase of the life cycle in which the amount of zinc ion measured in a cell is normal (i.e. indistinguishable from wild type).
Identifier: FYPO:0001535
Synonyms: normal cellular zinc ion level; normal cellular zinc level during vegetative growth
Parent terms: is a normal level of substance in cell during vegetative growth
